Gene list: PMC9538974-JCB 202111137 TableS3.xlsx-AD16 EX527 Down Genes GO BP-Unnamed 38
Species: Homo sapiens
Database: Enrichr library Rummagene signatures
Study: PMC9538974
Set type: gene sets mined from supplementary tables of open-access papers
Resource: https://rummagene.com/

Labelled down (16):
- COL5A1 (collagen type V alpha 1 chain)
- SERPINE1 (serpin family E member 1)
- ADAMTS9 (ADAM metallopeptidase with thrombospondin type 1 motif 9)
- ID3 (inhibitor of DNA binding 3)
- ETFA (electron transfer flavoprotein subunit alpha)
- SMOC2 (SPARC related modular calcium binding 2)
- PTGES (prostaglandin E synthase)
- FERMT1 (FERM domain containing kindlin 1)
- TLL2 (tolloid like 2)
- OXCT1 (3-oxoacid CoA-transferase 1)
- LIAS (lipoic acid synthetase)
- AGT (angiotensinogen)
- CAV2 (caveolin 2)
- IP6K2 (inositol hexakisphosphate kinase 2)
- COL1A1 (collagen type I alpha 1 chain)
- RECK (reversion inducing cysteine rich protein with kazal motifs)
